# TP53 (tumor protein p53) (part 1 of 5)

Organism: Homo sapiens
Source: TFLink, small- and large-scale evidence

Targets (16559):
A1BG, A1CF, A2M, A2ML1, A3GALT2, A4GALT, AAAS, AACS, AADACL4, AADAT, AAGAB, AAK1, AAMDC, AAMP, AANAT, AAR2, AARD, AARS1, AARS2, AARSD1, AASDH, AASDHPPT, AASS, AATF, ABAT,
ABCA1, ABCA10, ABCA12, ABCA13, ABCA2, ABCA3, ABCA4, ABCA5, ABCA6, ABCA7, ABCA8, ABCA9, ABCB1, ABCB10, ABCB11, ABCB4, ABCB5, ABCB6, ABCB7, ABCB8, ABCB9, ABCC1, ABCC10, ABCC11, ABCC12,
ABCC2, ABCC3, ABCC4, ABCC5, ABCC6, ABCC8, ABCC9, ABCD1, ABCD2, ABCD3, ABCD4, ABCE1, ABCF1, ABCF2, ABCF3, ABCG1, ABCG2, ABCG4, ABCG5, ABCG8, ABHD1, ABHD10, ABHD11, ABHD12, ABHD12B,
ABHD13, ABHD14A, ABHD14A-ACY1, ABHD14B, ABHD15, ABHD16A, ABHD17A, ABHD17B, ABHD17C, ABHD18, ABHD2, ABHD3, ABHD4, ABHD5, ABHD6, ABHD8, ABI1, ABI2, ABI3, ABI3BP, ABITRAM, ABL1, ABL2, ABLIM1, ABLIM2,
ABLIM3, ABR, ABRACL, ABRAXAS1, ABRAXAS2, ABT1, ABTB1, ABTB2, ABTB3, ACAA1, ACAA2, ACACA, ACACB, ACAD10, ACAD11, ACAD8, ACAD9, ACADL, ACADM, ACADS, ACADSB, ACADVL, ACAN, ACAP1, ACAP2,
ACAP3, ACAT1, ACAT2, ACBD3, ACBD4, ACBD5, ACBD6, ACBD7, ACCS, ACCSL, ACD, ACE, ACER2, ACER3, ACHE, ACIN1, ACKR2, ACKR3, ACKR5, ACLY, ACO1, ACO2, ACOD1, ACOT1, ACOT11,
ACOT13, ACOT2, ACOT4, ACOT6, ACOT7, ACOT8, ACOT9, ACOX1, ACOX2, ACOX3, ACOXL, ACP1, ACP2, ACP3, ACP4, ACP5, ACP6, ACP7, ACR, ACRBP, ACRV1, ACSBG1, ACSBG2, ACSF2, ACSF3,
ACSL1, ACSL3, ACSL4, ACSL5, ACSL6, ACSM1, ACSM2B, ACSM3, ACSS1, ACSS2, ACSS3, ACTA2, ACTB, ACTBL2, ACTC1, ACTG1, ACTL10, ACTL6A, ACTL6B, ACTL7A, ACTL7B, ACTL8, ACTMAP, ACTN1, ACTN2,
ACTN3, ACTN4, ACTR10, ACTR1A, ACTR1B, ACTR2, ACTR3, ACTR3B, ACTR3C, ACTR5, ACTR6, ACTR8, ACTRT3, ACVR1, ACVR1B, ACVR1C, ACVR2A, ACVR2B, ACVRL1, ACY1, ACY3, ACYP1, ACYP2, ADA, ADA2,
ADAD1, ADAD2, ADAM10, ADAM11, ADAM12, ADAM15, ADAM17, ADAM19, ADAM2, ADAM21, ADAM22, ADAM23, ADAM28, ADAM29, ADAM32, ADAM33, ADAM8, ADAM9, ADAMTS1, ADAMTS10, ADAMTS12, ADAMTS13, ADAMTS14, ADAMTS15, ADAMTS16,
ADAMTS17, ADAMTS18, ADAMTS19, ADAMTS20, ADAMTS3, ADAMTS4, ADAMTS5, ADAMTS6, ADAMTS7, ADAMTS8, ADAMTS9, ADAMTSL1, ADAMTSL2, ADAMTSL3, ADAMTSL4, ADAMTSL5, ADAP1, ADAP2, ADAR, ADARB1, ADARB2, ADAT1, ADAT2, ADAT3, ADCK1,
ADCK2, ADCK5, ADCY1, ADCY2, ADCY3, ADCY4, ADCY5, ADCY6, ADCY7, ADCY8, ADCY9, ADCYAP1, ADCYAP1R1, ADD1, ADD2, ADD3, ADGB, ADGRA1, ADGRA2, ADGRA3, ADGRB1, ADGRB2, ADGRB3, ADGRD1, ADGRD2,
ADGRE2, ADGRE3, ADGRE5, ADGRF1, ADGRF2P, ADGRF3, ADGRF4, ADGRF5, ADGRG1, ADGRG4, ADGRG5, ADGRG6, ADGRG7, ADGRL1, ADGRL2, ADGRL3, ADGRL4, ADGRV1, ADH1C, ADH5, ADH6, ADHFE1, ADI1, ADIG, ADIPOR1,
ADIPOR2, ADIRF, ADISSP, ADK, ADM, ADM5, ADNP, ADNP2, ADO, ADORA1, ADORA2A, ADORA2B, ADPGK, ADPRH, ADPRHL1, ADPRM, ADPRS, ADRA1A, ADRA1B, ADRA1D, ADRA2A, ADRA2B, ADRA2C, ADRB1, ADRB2,
ADRB3, ADRM1, ADSL, ADSS1, ADSS2, ADTRP, AEBP1, AEBP2, AEN, AFAP1, AFAP1L1, AFAP1L2, AFDN, AFF1, AFF2, AFF3, AFF4, AFG1L, AFG2A, AFG2B, AFG3L2, AFM, AFMID, AFP, AFTPH,
AGA, AGAP1, AGAP2, AGAP3, AGBL2, AGBL3, AGBL5, AGFG1, AGFG2, AGGF1, AGK, AGL, AGMAT, AGO1, AGO2, AGO3, AGO4, AGPAT1, AGPAT2, AGPAT3, AGPAT4, AGPAT5, AGPS, AGR2, AGRN,
AGT, AGTPBP1, AGTR1, AGTR2, AGTRAP, AGXT, AGXT2, AHCTF1, AHCY, AHCYL1, AHCYL2, AHDC1, AHI1, AHNAK, AHNAK2, AHR, AHRR, AHSA1, AHSA2P, AICDA, AIDA, AIF1L, AIFM1, AIFM2, AIFM3,
AIG1, AIM2, AIMP1, AIMP2, AIP, AIPL1, AIRE, AIRIM, AJAP1, AJM1, AJUBA, AK1, AK2, AK3, AK4, AK5, AK6, AK7, AK8, AK9, AKAIN1, AKAP1, AKAP10, AKAP11, AKAP12,
AKAP13, AKAP14, AKAP17A, AKAP19, AKAP3, AKAP5, AKAP6, AKAP7, AKAP8, AKAP8L, AKAP9, AKIP1, AKIRIN1, AKIRIN2, AKNA, AKNAD1, AKR1A1, AKR1B1, AKR1B10, AKR1B15, AKR1C1, AKR1C3, AKR1D1, AKR1E2, AKR7A2,
AKR7A3, AKR7L, AKT1, AKT1S1, AKT2, AKT3, AKTIP, ALAD, ALAS1, ALB, ALCAM, ALDH16A1, ALDH18A1, ALDH1A1, ALDH1A2, ALDH1A3, ALDH1B1, ALDH1L1, ALDH1L2, ALDH2, ALDH3A1, ALDH3A2, ALDH3B1, ALDH3B2, ALDH4A1,
ALDH5A1, ALDH6A1, ALDH7A1, ALDH9A1, ALDOA, ALDOB, ALDOC, ALG1, ALG10, ALG10B, ALG11, ALG12, ALG13, ALG14, ALG1L1P, ALG1L2, ALG2, ALG3, ALG5, ALG6, ALG8, ALG9, ALK, ALKAL1, ALKAL2,
ALKBH1, ALKBH2, ALKBH3, ALKBH4, ALKBH5, ALKBH6, ALKBH7, ALKBH8, ALLC, ALMS1, ALOX12, ALOX12B, ALOX15, ALOX5, ALOX5AP, ALOXE3, ALPG, ALPK1, ALPK2, ALPL, ALPP, ALS2, ALS2CL, ALX4, ALYREF,
AMACR, AMBP, AMBRA1, AMD1, AMDHD1, AMDHD2, AMER1, AMER2, AMER3, AMFR, AMH, AMHR2, AMIGO1, AMIGO2, AMIGO3, AMMECR1, AMMECR1L, AMN, AMN1, AMOT, AMOTL1, AMOTL2, AMPD1, AMPD2, AMPD3,
AMPH, AMT, AMTN, AMZ1, AMZ2, ANAPC1, ANAPC10, ANAPC11, ANAPC13, ANAPC15, ANAPC16, ANAPC2, ANAPC4, ANAPC5, ANAPC7, ANG, ANGEL1, ANGEL2, ANGPT1, ANGPTL1, ANGPTL2, ANGPTL3, ANGPTL4, ANGPTL5, ANGPTL6,
ANK1, ANK2, ANK3, ANKAR, ANKDD1A, ANKDD1B, ANKEF1, ANKFN1, ANKFY1, ANKH, ANKHD1, ANKHD1-EIF4EBP3, ANKIB1, ANKK1, ANKLE1, ANKLE2, ANKMY1, ANKMY2, ANKRA2, ANKRD1, ANKRD10, ANKRD11, ANKRD12, ANKRD13A, ANKRD13B,
ANKRD13C, ANKRD13C-DT, ANKRD13D, ANKRD16, ANKRD17, ANKRD18A, ANKRD18B, ANKRD2, ANKRD22, ANKRD23, ANKRD24, ANKRD26, ANKRD27, ANKRD28, ANKRD29, ANKRD31, ANKRD33B, ANKRD34A, ANKRD34B, ANKRD36, ANKRD36B, ANKRD36C, ANKRD37, ANKRD39, ANKRD40,
ANKRD40CL, ANKRD42, ANKRD44, ANKRD45, ANKRD46, ANKRD49, ANKRD50, ANKRD52, ANKRD53, ANKRD54, ANKRD55, ANKRD6, ANKRD60, ANKRD62, ANKRD63, ANKRD65, ANKRD7, ANKRD9, ANKS1A, ANKS1B, ANKS3, ANKS6, ANKUB1, ANKZF1, ANLN,
ANO1, ANO10, ANO2, ANO4, ANO5, ANO6, ANO7, ANO8, ANO9, ANOS1, ANP32A, ANP32B, ANP32D, ANP32E, ANPEP, ANTKMT, ANTXR1, ANTXR2, ANTXRL, ANXA1, ANXA10, ANXA11, ANXA13, ANXA2, ANXA2R,
ANXA3, ANXA4, ANXA5, ANXA6, ANXA7, ANXA8, ANXA8L1, ANXA9, AOAH, AOC1, AOC2, AOC3, AOPEP, AOX1, AP1AR, AP1B1, AP1G1, AP1G2, AP1M1, AP1M2, AP1S1, AP1S2, AP1S3, AP2A1, AP2A2,
AP2B1, AP2M1, AP2S1, AP3B1, AP3B2, AP3D1, AP3M1, AP3M2, AP3S1, AP3S2, AP4B1, AP4E1, AP4M1, AP4S1, AP5B1, AP5M1, AP5S1, AP5Z1, APAF1, APBA1, APBA2, APBA3, APBB1, APBB1IP, APBB2,
APBB3, APC, APC2, APCDD1, APCDD1L, APCS, APEH, APELA, APEX1, APEX2, APH1A, APH1B, API5, APIP, APLF, APLN, APLNR, APLP1, APLP2, APMAP, APOA4, APOA5, APOB, APOBEC1, APOBEC3A,
APOBEC3B, APOBEC3C, APOBEC3D, APOBEC3F, APOBEC3G, APOBEC3H, APOBR, APOC1, APOC4, APOD, APOE, APOL1, APOL2, APOL3, APOL6, APOLD1, APOM, APOO, APOOL, APP, APPBP2, APPL1, APPL2, APRT, APTX,
AQP1, AQP10, AQP11, AQP3, AQP5, AQP6, AQP7, AQP9, AQR, AR, ARAF, ARAP1, ARAP2, ARAP3, ARB2A, ARC, ARCN1, AREG, AREL1, ARF1, ARF3, ARF4, ARF5, ARF6, ARFGAP1,
ARFGAP2, ARFGAP3, ARFGEF1, ARFGEF2, ARFGEF3, ARFIP1, ARFIP2, ARFRP1, ARG2, ARGLU1, ARHGAP1, ARHGAP10, ARHGAP11A, ARHGAP11B, ARHGAP12, ARHGAP15, ARHGAP17, ARHGAP18, ARHGAP19, ARHGAP20, ARHGAP21, ARHGAP22, ARHGAP23, ARHGAP24, ARHGAP25,
ARHGAP26, ARHGAP27, ARHGAP28, ARHGAP29, ARHGAP30, ARHGAP31, ARHGAP32, ARHGAP33, ARHGAP35, ARHGAP36, ARHGAP39, ARHGAP4, ARHGAP40, ARHGAP42, ARHGAP44, ARHGAP45, ARHGAP5, ARHGAP6, ARHGAP9, ARHGDIA, ARHGDIB, ARHGDIG, ARHGEF1, ARHGEF10, ARHGEF10L,
ARHGEF11, ARHGEF12, ARHGEF15, ARHGEF16, ARHGEF17, ARHGEF18, ARHGEF19, ARHGEF2, ARHGEF25, ARHGEF26, ARHGEF28, ARHGEF3, ARHGEF33, ARHGEF37, ARHGEF38, ARHGEF39, ARHGEF4, ARHGEF40, ARHGEF6, ARHGEF7, ARHGEF9, ARID1A, ARID1B, ARID2, ARID3A,
ARID3B, ARID3C, ARID4A, ARID4B, ARID5A, ARID5B, ARIH1, ARIH2, ARIH2OS, ARK2C, ARK2N, ARL1, ARL10, ARL11, ARL13A, ARL13B, ARL14, ARL14EP, ARL14EPL, ARL15, ARL16, ARL17A, ARL2, ARL2-SNX15, ARL2BP,
ARL3, ARL4A, ARL4C, ARL4D, ARL5A, ARL5B, ARL5C, ARL6, ARL6IP1, ARL6IP4, ARL6IP5, ARL6IP6, ARL8A, ARL8B, ARL9, ARLN, ARMC1, ARMC10, ARMC12, ARMC2, ARMC3, ARMC5, ARMC6, ARMC7, ARMC8,
ARMC9, ARMCX1, ARMCX2, ARMCX3, ARMCX4, ARMCX5, ARMCX6, ARMH1, ARMH3, ARMH4, ARNT, ARNT2, ARPC1A, ARPC1B, ARPC2, ARPC3, ARPC4, ARPC4-TTLL3, ARPC5, ARPC5L, ARPIN, ARPIN-AP3S2, ARPP19, ARPP21, ARRB1,
ARRB2, ARRDC1, ARRDC2, ARRDC3, ARRDC4, ARRDC5, ARSA, ARSB, ARSD, ARSG, ARSI, ARSJ, ARSK, ARSL, ART1, ART3, ART4, ART5, ARTN, ARV1, ARVCF, AS3MT, ASAH1, ASAH2, ASAH2B,
ASAP1, ASAP2, ASAP3, ASB1, ASB10, ASB13, ASB14, ASB15, ASB16, ASB18, ASB2, ASB3, ASB4, ASB6, ASB7, ASB8, ASB9, ASCC1, ASCC2, ASCC3, ASCL1, ASCL2, ASCL4, ASCL5, ASDURF,
ASF1A, ASF1B, ASGR1, ASGR2, ASH1L, ASH2L, ASIC1, ASIC2, ASIC3, ASIC4, ASIC5, ASL, ASMT, ASMTL, ASNS, ASNSD1, ASPA, ASPG, ASPH, ASPHD1, ASPHD2, ASPM, ASPRV1, ASPSCR1, ASRGL1,
ASS1, ASTE1, ASTL, ASTN2, ASXL1, ASXL2, ASXL3, ATAD1, ATAD2, ATAD2B, ATAD3A, ATAD3B, ATAD3C, ATAD5, ATAT1, ATCAY, ATE1, ATF1, ATF2, ATF3, ATF4, ATF5, ATF6, ATF6B, ATF7,
ATF7-NPFF, ATF7IP, ATF7IP2, ATG10, ATG101, ATG12, ATG13, ATG14, ATG16L1, ATG16L2, ATG2A, ATG2B, ATG3, ATG4A, ATG4B, ATG4C, ATG4D, ATG5, ATG7, ATG9A, ATG9B, ATIC, ATL1, ATL2, ATL3,
ATM, ATMIN, ATN1, ATOH1, ATOH7, ATOH8, ATOSA, ATOSB, ATOX1, ATP10A, ATP10B, ATP10D, ATP11A, ATP11B, ATP11C, ATP12A, ATP13A1, ATP13A2, ATP13A3, ATP13A4, ATP13A5, ATP1A1, ATP1A2, ATP1A3, ATP1A4,
ATP1B1, ATP1B2, ATP1B3, ATP23, ATP2A1, ATP2A2, ATP2A3, ATP2B1, ATP2B2, ATP2B3, ATP2B4, ATP2C1, ATP2C2, ATP4A, ATP5F1A, ATP5F1B, ATP5F1C, ATP5F1D, ATP5F1E, ATP5F1EP2, ATP5IF1, ATP5MC1, ATP5MC2, ATP5MC3, ATP5ME,
ATP5MF, ATP5MF-PTCD1, ATP5MG, ATP5MJ, ATP5MK, ATP5PB, ATP5PD, ATP5PF, ATP5PO, ATP6AP1, ATP6AP1L, ATP6AP2, ATP6V0A1, ATP6V0A2, ATP6V0A4, ATP6V0B, ATP6V0C, ATP6V0D1, ATP6V0D2, ATP6V0E1, ATP6V0E2, ATP6V1A, ATP6V1B1, ATP6V1B2, ATP6V1C1,
ATP6V1C2, ATP6V1D, ATP6V1E1, ATP6V1E2, ATP6V1F, ATP6V1G1, ATP6V1G2, ATP6V1G2-DDX39B, ATP6V1H, ATP7A, ATP7B, ATP8A1, ATP8A2, ATP8B1, ATP8B2, ATP8B3, ATP8B4, ATP9A, ATP9B, ATPAF1, ATPAF2, ATPSCKMT, ATR, ATRAID, ATRIP,
ATRN, ATRNL1, ATRX, ATXN1, ATXN10, ATXN1L, ATXN2, ATXN2L, ATXN3, ATXN3L, ATXN7, ATXN7L1, ATXN7L2, ATXN7L3, ATXN7L3B, AUH, AUNIP, AUP1, AURKA, AURKAIP1, AURKB, AURKC, AUTS2, AVEN, AVIL,
AVL9, AVP, AVPI1, AVPR1A, AVPR1B, AVPR2, AXDND1, AXIN1, AXIN2, AXL, AZGP1, AZI2, AZIN1, AZIN2, B2M, B3GALNT1, B3GALNT2, B3GALT4, B3GALT6, B3GAT1, B3GAT2, B3GAT3, B3GLCT, B3GNT2, B3GNT3,
B3GNT4, B3GNT5, B3GNT7, B3GNT8, B3GNT9, B4GALNT1, B4GALNT2, B4GALNT3, B4GALT1, B4GALT2, B4GALT3, B4GALT4, B4GALT5, B4GALT6, B4GALT7, B4GAT1, B9D1, B9D2, BAALC, BABAM1, BABAM2, BACE1, BACE2, BACH1, BACH2,
BAD, BAG1, BAG2, BAG3, BAG4, BAG5, BAG6, BAHCC1, BAHD1, BAIAP2, BAIAP2L1, BAIAP2L2, BAIAP3, BAK1, BAMBI, BANF1, BANK1, BANP, BAP1, BAP18, BARD1, BARHL1, BARHL2, BARX1, BARX2,
BASP1, BATF, BATF2, BATF3, BAX, BAZ1A, BAZ1B, BAZ2A, BAZ2B, BBC3, BBIP1, BBLN, BBOF1, BBOX1, BBS1, BBS10, BBS12, BBS2, BBS4, BBS5, BBS7, BBS9, BBX, BCAM, BCAN,
BCAP29, BCAP31, BCAR1, BCAR3, BCAS1, BCAS2, BCAS3, BCAS4, BCAT1, BCAT2, BCCIP, BCDIN3D, BCHE, BCKDHA, BCKDHB, BCKDK, BCL10, BCL11A, BCL11B, BCL2, BCL2A1, BCL2L1, BCL2L10, BCL2L11, BCL2L12,
BCL2L13, BCL2L14, BCL2L15, BCL2L2, BCL3, BCL6, BCL6B, BCL7A, BCL7B, BCL7C, BCL9, BCL9L, BCLAF1, BCO1, BCO2, BCOR, BCORL1, BCR, BCS1L, BDH1, BDH2, BDKRB1, BDKRB2, BDNF, BDP1,
BEAN1, BECN1, BEGAIN, BEND3, BEND6, BEND7, BEST1, BEST2, BEST3, BEST4, BET1, BET1L, BEX2, BEX3, BEX4, BEX5, BFAR, BFSP1, BFSP2, BGLAP, BGN, BHLHA15, BHLHA9, BHLHE40, BHLHE41,
BHMT, BICC1, BICD1, BICD2, BICDL1, BICDL2, BICRA, BICRAL, BID, BIK, BIN1, BIN2, BIN3, BIRC2, BIRC3, BIRC5, BIRC6, BIRC7, BIRC8, BIVM, BIVM-ERCC5, BKGD, BLACE, BLCAP, BLM,
BLMH, BLNK, BLOC1S1, BLOC1S2, BLOC1S3, BLOC1S4, BLOC1S5, BLOC1S5-TXNDC5, BLOC1S6, BLTP1, BLTP2, BLTP3A, BLTP3B, BLVRA, BLVRB, BLZF1, BMAL1, BMAL2, BMERB1, BMF, BMI1, BMP1, BMP2, BMP2K, BMP4,
BMP6, BMP7, BMP8A, BMP8B, BMPER, BMPR1A, BMPR1B, BMPR2, BMS1, BMX, BNC1, BNC2, BNIP1, BNIP2, BNIP3, BNIP3L, BNIPL, BOC, BOD1, BOD1L1, BOD1L2, BOK, BOLA1, BOLA3, BOLL,
BOP1, BORA, BORCS5, BORCS6, BORCS7, BORCS7-ASMT, BORCS8, BPGM, BPHL, BPI, BPIFA1, BPIFA2, BPIFB1, BPIFB3, BPIFC, BPNT1, BPNT2, BPTF, BRAF, BRAP, BRAT1, BRCA1, BRCA2, BRCC3, BRD1,
BRD10, BRD2, BRD3, BRD3OS, BRD4, BRD7, BRD8, BRD9, BRDT, BRF1, BRF2, BRI3, BRI3BP, BRICD5, BRINP1, BRINP2, BRINP3, BRIP1, BRIX1, BRK1, BRME1, BRMS1, BRMS1L, BROX, BRPF1,
BRPF3, BRS3, BRSK1, BRSK2, BRWD1, BRWD3, BSCL2, BSDC1, BSG, BSN, BSND, BSPRY, BST1, BST2, BTAF1, BTBD1, BTBD10, BTBD16, BTBD19, BTBD2, BTBD3, BTBD6, BTBD7, BTBD8, BTBD9,
BTC, BTD, BTF3, BTF3L4, BTG1, BTG2, BTG3, BTG4, BTK, BTN2A1, BTN2A2, BTN3A1, BTN3A2, BTN3A3, BTNL8, BTNL9, BTRC, BUB1, BUB1B, BUB3, BUD13, BUD23, BUD31, BYSL, BZW1,
BZW2, C10orf143, C10orf53, C10orf55, C10orf67, C10orf90, C11orf16, C11orf21, C11orf24, C11orf52, C11orf65, C11orf68, C11orf71, C11orf86, C11orf87, C11orf91, C11orf96, C11orf97, C11orf98, C12orf42, C12orf43, C12orf56, C12orf57, C12orf60, C12orf76,
C13orf46, C14orf119, C14orf132, C14orf180, C14orf39, C14orf93, C15orf40, C15orf61, C15orf62, C16orf46, C16orf54, C16orf86, C16orf89, C16orf90, C16orf95, C17orf100, C17orf107, C17orf113, C17orf58, C17orf67, C17orf75, C18orf21, C18orf32, C18orf54, C19orf12,
C19orf25, C19orf33, C19orf38, C19orf44, C19orf47, C19orf48P, C19orf53, C19orf73, C19orf81, C19orf85, C1D, C1GALT1, C1GALT1C1, C1GALT1C1L, C1orf105, C1orf116, C1orf122, C1orf141, C1orf159, C1orf167, C1orf174, C1orf198, C1orf21, C1orf210, C1orf216,
C1orf226, C1orf232, C1orf35, C1orf50, C1orf52, C1orf53, C1orf54, C1orf56, C1orf74, C1orf87, C1orf94, C1QA, C1QBP, C1QL3, C1QL4, C1QTNF1, C1QTNF12, C1QTNF2, C1QTNF4, C1QTNF6, C1QTNF7, C1QTNF8, C1QTNF9B, C1R, C1RL,
C1S, C2, C20orf141, C20orf144, C20orf203, C20orf204, C20orf96, C21orf58, C21orf91, C22orf15, C22orf23, C22orf31, C22orf39, C22orf46P, C2CD2, C2CD2L, C2CD3, C2CD4A, C2CD4B, C2CD4D, C2CD5, C2orf15, C2orf42, C2orf66, C2orf68,
C2orf69, C2orf72, C2orf76, C2orf78, C2orf80, C2orf81, C2orf92, C3, C3AR1, C3orf18, C3orf36, C3orf38, C3orf49, C3orf52, C3orf62, C3orf70, C3orf80, C3orf86P, C4BPB, C4orf17, C4orf33, C4orf36, C4orf46, C4orf50, C4orf51,
C4orf54, C5AR1, C5AR2, C5orf15, C5orf22, C5orf24, C5orf34, C5orf46, C5orf47, C5orf52, C5orf58, C5orf63, C6, C6orf118, C6orf120, C6orf132, C6orf136, C6orf141, C6orf15, C6orf163, C6orf47, C6orf52, C6orf58, C6orf62, C6orf89,
C7, C7orf25, C7orf33, C7orf57, C8G, C8orf33, C8orf34, C8orf44, C8orf48, C8orf58, C8orf74, C8orf76, C8orf82, C8orf88, C9, C9orf152, C9orf40, C9orf43, C9orf50, C9orf57, C9orf72, C9orf78, C9orf85, CA1, CA10,
CA11, CA12, CA13, CA14, CA2, CA3, CA4, CA5B, CA6, CA7, CA8, CA9, CAAP1, CAB39, CAB39L, CABCOCO1, CABIN1, CABLES1, CABLES2, CABP1, CABP4, CABP5, CABS1, CABYR, CACFD1,
CACHD1, CACNA1A, CACNA1B, CACNA1C, CACNA1D, CACNA1E, CACNA1F, CACNA1G, CACNA1H, CACNA1I, CACNA1S, CACNA2D1, CACNA2D2, CACNA2D3, CACNA2D4, CACNB1, CACNB2, CACNB3, CACNB4, CACNG2, CACNG3, CACNG4, CACNG5, CACNG6, CACNG7,
CACNG8, CACTIN, CACUL1, CACYBP, CAD, CADM1, CADM2, CADM4, CADPS, CADPS2, CAGE1, CALB1, CALB2, CALCA, CALCB, CALCOCO1, CALCOCO2, CALCR, CALCRL, CALD1, CALHM1, CALHM2, CALHM3, CALHM5, CALHM6,
CALM1, CALM2, CALM3, CALML4, CALN1, CALR, CALR3, CALU, CALY, CAMK1, CAMK1D, CAMK1G, CAMK2A, CAMK2B, CAMK2D, CAMK2G, CAMK2N1, CAMK2N2, CAMK4, CAMKK1, CAMKK2, CAMKMT, CAMLG, CAMP, CAMSAP1,
CAMSAP2, CAMSAP3, CAMTA1, CAMTA2, CAND1, CANT1, CANX, CAP1, CAP2, CAPG, CAPN1, CAPN10, CAPN11, CAPN12, CAPN13, CAPN14, CAPN15, CAPN2, CAPN3, CAPN5, CAPN6, CAPN7, CAPN8, CAPNS1, CAPRIN1,
CAPRIN2, CAPS, CAPS2, CAPZA1, CAPZA2, CAPZB, CARD10, CARD11, CARD14, CARD16, CARD18, CARD19, CARD6, CARD8, CARD9, CARF, CARHSP1, CARINH, CARM1, CARMIL1, CARMIL2, CARMIL3, CARNMT1, CARNS1, CARS1,
CARS2, CARTPT, CASC3, CASD1, CASK, CASKIN1, CASKIN2, CASP1, CASP10, CASP12, CASP2, CASP3, CASP4, CASP5, CASP6, CASP7, CASP8, CASP9, CASQ2, CASS4, CAST, CASTOR1, CASTOR2, CASTOR3P, CASZ1,
CAT, CATIP, CATSPER1, CATSPER4, CATSPERB, CATSPERD, CATSPERE, CATSPERG, CATSPERQ, CATSPERZ, CAV1, CAV2, CAVIN1, CAVIN2, CAVIN3, CBFA2T2, CBFA2T3, CBFB, CBL, CBLB, CBLC, CBLIF, CBLL1, CBLN1, CBLN2,
CBLN3, CBR1, CBR3, CBR4, CBX1, CBX2, CBX3, CBX4, CBX5, CBX6, CBX7, CBX8, CBY1, CBY2, CBY3, CC2D1A, CC2D1B, CC2D2A, CC2D2B, CCAR1, CCAR2, CCBE1, CCDC102A, CCDC102B, CCDC106,
CCDC107, CCDC110, CCDC112, CCDC116, CCDC117, CCDC12, CCDC120, CCDC121, CCDC122, CCDC124, CCDC125, CCDC126, CCDC127, CCDC13, CCDC134, CCDC136, CCDC137, CCDC138, CCDC14, CCDC142, CCDC144NL, CCDC146, CCDC148, CCDC149, CCDC15,
CCDC150, CCDC152, CCDC154, CCDC157, CCDC158, CCDC159, CCDC163, CCDC166, CCDC167, CCDC169, CCDC170, CCDC171, CCDC172, CCDC174, CCDC175, CCDC177, CCDC178, CCDC18, CCDC180, CCDC181, CCDC183, CCDC184, CCDC186, CCDC187, CCDC190,
CCDC191, CCDC192, CCDC194, CCDC195, CCDC196, CCDC197, CCDC200, CCDC22, CCDC24, CCDC25, CCDC27, CCDC28A, CCDC28A-AS1, CCDC28B, CCDC3, CCDC30, CCDC32, CCDC33, CCDC34, CCDC38, CCDC39, CCDC40, CCDC42, CCDC43, CCDC47,
CCDC50, CCDC51, CCDC57, CCDC59, CCDC6, CCDC60, CCDC61, CCDC62, CCDC63, CCDC66, CCDC68, CCDC69, CCDC7, CCDC70, CCDC71, CCDC71L, CCDC73, CCDC74A, CCDC74B, CCDC77, CCDC78, CCDC8, CCDC80, CCDC81, CCDC82,
CCDC83, CCDC85A, CCDC85B, CCDC85C, CCDC86, CCDC87, CCDC88A, CCDC88B, CCDC88C, CCDC9, CCDC90B, CCDC91, CCDC92, CCDC93, CCDC97, CCDC9B, CCER1, CCER2, CCHCR1, CCK, CCL1, CCL13, CCL15, CCL15-CCL14, CCL16,
CCL17, CCL18, CCL2, CCL20, CCL21, CCL22, CCL24, CCL25, CCL26, CCL27, CCL28, CCL3, CCL3L1, CCL5, CCL7, CCM2, CCM2L, CCN1, CCN2, CCN3, CCN4, CCN5, CCN6, CCNA1, CCNA2,
CCNB1, CCNB1IP1, CCNB2, CCNB3, CCNC, CCND1, CCND2, CCND3, CCNDBP1, CCNE1, CCNE2, CCNF, CCNG1, CCNG2, CCNH, CCNI, CCNI2, CCNJ, CCNJL, CCNK, CCNL1, CCNL2, CCNO, CCNQ, CCNT1,
CCNT2, CCNY, CCNYL1, CCP110, CCPG1, CCR1, CCR10, CCR2, CCR3, CCR4, CCR5, CCR7, CCR8, CCRL2, CCS, CCSAP, CCSER1, CCSER2, CCT2, CCT3, CCT4, CCT5, CCT6A, CCT6B, CCT7,
CCT8, CCZ1, CCZ1B, CD109, CD151, CD163, CD163L1, CD164, CD164L2, CD19, CD1A, CD200, CD200R1L, CD209, CD22, CD226, CD24, CD244, CD247, CD248, CD27, CD274, CD276, CD28, CD2AP,
CD2BP2, CD300A, CD300C, CD300H, CD300LB, CD300LD, CD300LG, CD302, CD320, CD33, CD34, CD36, CD37, CD3D, CD3E, CD4, CD40, CD44, CD46, CD47, CD48, CD52, CD53, CD55, CD58,
CD59, CD6, CD63, CD68, CD69, CD7, CD70, CD72, CD74, CD79A, CD79B, CD80, CD81, CD82, CD83, CD86, CD8A, CD9, CD93, CD96, CD99, CD99L2, CDA, CDADC1, CDAN1,
CDC123, CDC14A, CDC14B, CDC16, CDC20, CDC20B, CDC23, CDC25A, CDC25B, CDC25C, CDC26, CDC27, CDC34, CDC37, CDC37L1, CDC40, CDC42, CDC42BPA, CDC42BPB, CDC42BPG, CDC42EP1, CDC42EP2, CDC42EP3, CDC42EP4, CDC42EP5,
CDC42SE1, CDC42SE2, CDC45, CDC50A, CDC50B, CDC5L, CDC6, CDC7, CDC73, CDCA2, CDCA3, CDCA4, CDCA5, CDCA7, CDCA7L, CDCA8, CDCP1, CDCP2, CDH1, CDH10, CDH11, CDH12, CDH13, CDH15, CDH17,
CDH18, CDH2, CDH22, CDH23, CDH24, CDH26, CDH3, CDH5, CDH7, CDH8, CDH9, CDHR1, CDHR2, CDHR3, CDHR4, CDHR5, CDIN1, CDIP1, CDIPT, CDK1, CDK10, CDK11A, CDK11B, CDK12, CDK13,
CDK14, CDK15, CDK16, CDK17, CDK18, CDK19, CDK2, CDK20, CDK2AP1, CDK2AP2, CDK3, CDK4, CDK5, CDK5R1, CDK5R2, CDK5RAP1, CDK5RAP2, CDK5RAP3, CDK6, CDK7, CDK8, CDK9, CDKAL1, CDKL1, CDKL2,
CDKL3, CDKL4, CDKL5, CDKN1A, CDKN1B, CDKN1C, CDKN2A, CDKN2AIP, CDKN2B, CDKN2C, CDKN2D, CDKN3, CDNF, CDON, CDPF1, CDR2, CDR2L, CDRT4, CDS1, CDS2, CDT1, CDV3, CDX1, CDX2, CDX4,
CDYL, CDYL2, CEACAM1, CEACAM16, CEACAM19, CEACAM21, CEACAM3, CEACAM5, CEACAM6, CEACAM7, CEBPA, CEBPB, CEBPD, CEBPE, CEBPG, CEBPZ, CEBPZOS, CECR2, CEL, CELA2B, CELA3B, CELF1, CELF2, CELF3, CELF4,
CELF5, CELF6, CELSR1, CELSR2, CELSR3, CEMIP, CEMIP2, CEMP1, CENATAC, CEND1, CENPA, CENPB, CENPBD1P, CENPC, CENPE, CENPF, CENPH, CENPI, CENPK, CENPL, CENPM, CENPN, CENPO, CENPP, CENPQ,
CENPS, CENPS-CORT, CENPT, CENPU, CENPV, CENPW, CENPX, CEP104, CEP112, CEP120, CEP126, CEP128, CEP131, CEP135, CEP15, CEP152, CEP162, CEP164, CEP170, CEP170B, CEP19, CEP192, CEP20, CEP250, CEP290,
CEP295, CEP350, CEP41, CEP43, CEP44, CEP55, CEP57, CEP57L1, CEP63, CEP68, CEP70, CEP72, CEP76, CEP78, CEP83, CEP85, CEP85L, CEP89, CEP95, CEP97, CEPT1, CER1, CERCAM, CERK, CERKL,
CERS1, CERS2, CERS3, CERS4, CERS5, CERS6, CERT1, CES1, CES2, CES3, CES5A, CETN2, CETN3, CFAP100, CFAP119, CFAP126, CFAP141, CFAP144, CFAP157, CFAP161, CFAP184, CFAP20, CFAP206, CFAP20DC, CFAP210,
CFAP221, CFAP251, CFAP263, CFAP276, CFAP298, CFAP298-TCP10L, CFAP299, CFAP300, CFAP36, CFAP410, CFAP418, CFAP43, CFAP44, CFAP45, CFAP46, CFAP52, CFAP53, CFAP54, CFAP57, CFAP58, CFAP61, CFAP65, CFAP68, CFAP69, CFAP70,
CFAP73, CFAP74, CFAP77, CFAP90, CFAP91, CFAP92, CFAP95, CFAP96, CFAP97, CFAP97D1, CFAP97D2, CFAP99, CFB, CFD, CFDP1, CFH, CFHR3, CFI, CFL1, CFL2, CFLAR, CFP, CFTR, CGA, CGAS,
CGB1, CGB2, CGB7, CGGBP1, CGN, CGREF1, CGRRF1, CH25H, CHAC1, CHAC2, CHAD, CHAF1A, CHAF1B, CHAMP1, CHAT, CHCHD1, CHCHD10, CHCHD2, CHCHD3, CHCHD4, CHCHD5, CHCHD6, CHCHD7, CHCT1, CHD1,
CHD1L, CHD2, CHD3, CHD4, CHD6, CHD7, CHD8, CHD9, CHDH, CHEK1, CHEK2, CHERP, CHFR, CHGA, CHGB, CHI3L1, CHI3L2, CHIA, CHIC1, CHIC2, CHID1, CHIT1, CHKA, CHKB, CHKB-CPT1B,
CHL1, CHLSN, CHM, CHML, CHMP1A, CHMP1B, CHMP2A, CHMP2B, CHMP3, CHMP4A, CHMP4B, CHMP4C, CHMP5, CHMP6, CHMP7, CHN1, CHN2, CHODL, CHORDC1, CHP1, CHPF, CHPF2, CHPT1, CHRAC1, CHRDL2,
CHRM1, CHRM3, CHRM4, CHRNA1, CHRNA10, CHRNA2, CHRNA3, CHRNA4, CHRNA5, CHRNA6, CHRNA7, CHRNA9, CHRNB1, CHRNB2, CHRNB4, CHRND, CHRNE, CHRNG, CHST1, CHST10, CHST11, CHST12, CHST13, CHST14, CHST15,
CHST2, CHST3, CHST4, CHST6, CHST7, CHST8, CHST9, CHSY1, CHSY3, CHTF18, CHTF8, CHTOP, CHUK, CHURC1, CHURC1-FNTB, CIAO1, CIAO2A, CIAO2B, CIAO3, CIAPIN1, CIART, CIB1, CIB2, CIB4, CIBAR1,
CIBAR2, CIC, CIDEB, CIDEC, CIITA, CILK1, CILP, CILP2, CIMAP1A, CIMAP1B, CIMAP1C, CIMAP1D, CIMAP3, CIMIP1, CIMIP2A, CIMIP2C, CIMIP5, CIMIP6, CIMIP7, CINP, CIP2A, CIPC, CIRBP, CIROP, CIROZ,
CIRSR, CISD1, CISD2, CISD3, CISH, CIT, CITED1, CITED2, CITED4, CIZ1, CKAP2, CKAP2L, CKAP4, CKAP5, CKB, CKLF, CKLF-CMTM1, CKM, CKMT1A, CKMT2, CKS1B, CKS2, CLASP1, CLASP2, CLASRP,
CLBA1, CLCA2, CLCA4, CLCC1, CLCF1, CLCN2, CLCN3, CLCN4, CLCN5, CLCN6, CLCN7, CLCNKA, CLCNKB, CLDN1, CLDN10, CLDN11, CLDN12, CLDN15, CLDN16, CLDN19, CLDN2, CLDN20, CLDN23, CLDN24, CLDN25,
CLDN3, CLDN4, CLDN5, CLDN6, CLDN7, CLDND1, CLDND2, CLEC12A, CLEC12B, CLEC16A, CLEC17A, CLEC18B, CLEC1A, CLEC20A, CLEC2A, CLEC2B, CLEC2D, CLEC3B, CLEC4D, CLEC4E, CLEC4G, CLEC5A, CLEC7A, CLEC9A, CLECL1,
CLGN, CLHC1, CLIC1, CLIC3, CLIC4, CLIC5, CLIC6, CLINT1, CLIP1, CLIP2, CLIP4, CLK1, CLK2, CLK3, CLK4, CLMB, CLMN, CLMP, CLN3, CLN5, CLN6, CLN8, CLNK, CLNS1A, CLOCK,
CLP1, CLPB, CLPP, CLPSL2, CLPTM1, CLPTM1L, CLPX, CLRN2, CLRN3, CLSPN, CLSTN1, CLSTN2, CLSTN3, CLTA, CLTB, CLTC, CLTCL1, CLTRN, CLU, CLUH, CLUL1, CLVS1, CLXN, CLYBL, CMAS,
CMBL, CMC1, CMC2, CMC4, CMIP, CMKLR1, CMKLR2, CMPK1, CMPK2, CMSS1, CMTM2, CMTM3, CMTM4, CMTM5, CMTM6, CMTM7, CMTM8, CMTR1, CMTR2, CMYA5, CNBD1, CNBD2, CNBP, CNDP2, CNEP1R1,
CNGA1, CNGA3, CNGA4, CNGB1, CNIH1, CNIH2, CNIH3, CNIH4, CNKSR1, CNKSR2, CNKSR3, CNN1, CNN2, CNN3, CNNM1, CNNM2, CNNM3, CNNM4, CNOT1, CNOT10, CNOT11, CNOT12, CNOT2, CNOT3, CNOT4,
CNOT6, CNOT6L, CNOT7, CNOT8, CNOT9, CNP, CNPPD1, CNPY1, CNPY2, CNPY3, CNPY4, CNR1, CNRIP1, CNST, CNTD1, CNTF, CNTFR, CNTLN, CNTN1, CNTN2, CNTN3, CNTN4, CNTN5, CNTN6, CNTNAP1,
CNTNAP2, CNTNAP3C, CNTNAP5, CNTRL, CNTROB, COA1, COA3, COA4, COA5, COA6, COA7, COA8, COASY, COBL, COBLL1, COCH, COG1, COG2, COG3, COG4, COG5, COG6, COG7, COG8, COIL,
COL10A1, COL11A1, COL12A1, COL13A1, COL14A1, COL16A1, COL17A1, COL18A1, COL19A1, COL1A1, COL1A2, COL20A1, COL21A1, COL22A1, COL23A1, COL24A1, COL25A1, COL26A1, COL27A1, COL28A1, COL2A1, COL3A1, COL4A1, COL4A2, COL4A3,
COL4A4, COL4A5, COL4A6, COL5A1, COL5A2, COL5A3, COL6A1, COL6A2, COL6A3, COL6A5, COL7A1, COL8A1, COL8A2, COL9A1, COL9A2, COL9A3, COLEC11, COLGALT1, COLGALT2, COMMD1, COMMD10, COMMD2, COMMD3, COMMD3-BMI1, COMMD4,
COMMD5, COMMD6, COMMD7, COMMD8, COMMD9, COMP, COMT, COMTD1, COP1, COPA, COPB1, COPB2, COPE, COPG1, COPG2, COPRS, COPS2, COPS3, COPS4, COPS5, COPS6, COPS7A, COPS7B, COPS8, COPS9,
COPZ1, COPZ2, COQ10A, COQ10B, COQ2, COQ3, COQ4, COQ5, COQ6, COQ7, COQ8A, COQ8B, COQ9, CORIN, CORO1A, CORO1B, CORO1C, CORO2A, CORO2B, CORO6, CORO7, CORO7-PAM16, CORT, COTL1, COX10,
COX11, COX14, COX15, COX16, COX17, COX18, COX19, COX20, COX4I1, COX5A, COX5B, COX6A1, COX6B1, COX6B2, COX6C, COX7A2, COX7A2L, COX7B, COX7C, COX8A, COXFA4, COXFA4L2, COXFA4L3, CP, CPA1,
CPA2, CPA4, CPA5, CPA6, CPAMD8, CPAP, CPB1, CPD, CPE, CPEB1, CPEB2, CPEB3, CPEB4, CPED1, CPLANE1, CPLANE2, CPLX1, CPLX2, CPM, CPN1, CPN2, CPNE1, CPNE2, CPNE3, CPNE4,
CPNE5, CPNE6, CPNE7, CPNE8, CPNE9, CPO, CPOX, CPPED1, CPQ, CPS1, CPSF1, CPSF2, CPSF3, CPSF4, CPSF4L, CPSF6, CPSF7, CPT1A, CPT1B, CPT1C, CPT2, CPTP, CPVL, CPZ, CR1,
CR1L, CR2, CRABP1, CRABP2, CRACD, CRACDL, CRACR2A, CRACR2B, CRADD, CRAMP1, CRAT, CRB1, CRB2, CRB3, CRBN, CRCP, CREB1, CREB3, CREB3L1, CREB3L2, CREB3L3, CREB3L4, CREB5, CREBBP, CREBL2,
CREBRF, CREBZF, CREG1, CREG2, CRELD1, CRELD2, CREM, CRHBP, CRHR1, CRHR2, CRIM1, CRIP1, CRIP2, CRIP3, CRIPAK, CRIPT, CRIPTO, CRISP2, CRISPLD1, CRISPLD2, CRK, CRKL, CRLF1, CRLF2, CRLF3,
CRLS1, CRMP1, CRNKL1, CROCC, CROCC2, CROT, CRPPA, CRTAC1, CRTAM, CRTAP, CRTC1, CRTC2, CRTC3, CRX, CRY1, CRY2, CRYAB, CRYBA1, CRYBA2, CRYBA4, CRYBB1, CRYBB2, CRYBG1, CRYBG2, CRYBG3,
CRYGC, CRYGN, CRYGS, CRYL1, CRYM, CRYZ, CRYZL1, CS, CSAD, CSAG1, CSDC2, CSDE1, CSE1L, CSF1, CSF1R, CSF2, CSF2RA, CSF2RB, CSF3, CSF3R, CSGALNACT1, CSGALNACT2, CSH1, CSH2, CSHL1,
CSK, CSKMT, CSMD1, CSMD2, CSMD3, CSN2, CSNK1A1, CSNK1D, CSNK1E, CSNK1G1, CSNK1G2, CSNK1G3, CSNK2A1, CSNK2A2, CSNK2A2IP, CSNK2B, CSPG4, CSPG5, CSPP1, CSRNP1, CSRNP2, CSRNP3, CSRP1, CSRP2, CST1
